episodic ataxia type 5
Homo sapiens, GenCC gene-disease validity submissions

Identifier: MONDO:0013464

Genes (1):
- CACNB4 (calcium voltage-gated channel auxiliary subunit beta 4): supportive (autosomal dominant, Orphanet) PMID:10762541
